Compound: tBPC
Species: Homo sapiens
Database: Probes & Drugs

Targets (4):
- NPY4R (neuropeptide Y receptor Y4): allosteric modulator; cellular pActivity 8.27
- NPY5R (neuropeptide Y receptor Y5): cellular pActivity 8.5
- NPY2R (neuropeptide Y receptor Y2): cellular pActivity 10.2
- NPY1R (neuropeptide Y receptor Y1): cellular pActivity 10.4
